# phospholipid transfer activity

Organism: Macaca mulatta
Source: Gene Ontology annotations
Aspect: molecular function
Evidence codes: IBA biological aspect of ancestor; IEA electronic annotation

Removes a phospholipid from a membrane or a monolayer lipid particle, transports it through the aqueous phase while protected in a hydrophobic pocket, and brings it to an acceptor membrane or lipid particle.

Genes annotated directly (3):
- VPS13A (vacuolar protein sorting 13 homolog A): enables, IBA
- VPS13C (vacuolar protein sorting 13 homolog C): enables, IBA
- VPS13D (vacuolar protein sorting 13 homolog D): enables, IBA

Genes annotated directly: enables, IEA (9):
ESYT1, PITPNB, ABCA7, PLTP, CETP, PITPNM1, VAT1, MTTP, ABCA1

Further genes annotated to more specific terms (18):
- PRELID3B (PRELI domain containing 3B)
- CERT1 (ceramide transporter 1)
- PLEKHA8 (pleckstrin homology domain containing A8)
- PRELID2 (PRELI domain containing 2)
- PITPNA (phosphatidylinositol transfer protein alpha)
- STARD7 (StAR related lipid transfer domain containing 7)
- OSBPL11 (oxysterol binding protein like 11)
- ABCA3 (ATP binding cassette subfamily A member 3)
- PRELID3A (PRELI domain containing 3A)
- TRIAP1 (TP53 regulated inhibitor of apoptosis 1)
- CPTP (ceramide-1-phosphate transfer protein)
- OSBPL8 (oxysterol binding protein like 8)
- PRELID1 (PRELI domain containing 1)
- GLTP (glycolipid transfer protein)
- OSBPL5 (oxysterol binding protein like 5)
- TMEM63B (transmembrane protein 63B)
- OSBPL10 (oxysterol binding protein like 10)
- OSBPL9 (oxysterol binding protein like 9)

Identifier: GO:0120014
Synonyms: phospholipid carrier activity
Parent terms: is a lipid transfer activity
Child terms with annotated genes: phosphatidylcholine transfer activity (7); sphingomyelin transfer activity (2); phosphatidylglycerol transfer activity (1); phosphatidylserine transfer activity (6); ceramide 1-phosphate transfer activity (5); phosphatidylethanolamine transfer activity (2); phosphatidic acid transfer activity (6)
